Organism: Mus musculus
Source: MSigDB 2026.2.Mm, GO molecular function

Members (10):
Map3k10 Map3k20 Map3k11 Ripk2 Map3k5 Map3k9 Map3k1 Lrrk2 Map3k21 Ripk1

Gene list: GOMF_JUN_KINASE_KINASE_KINASE_ACTIVITY
JUN kinase kinase kinase activity
Exact source: GO:0004706
